Organism: Homo sapiens
Source: Harmonizome dataset GO Biological Process Annotations 2025
Set type: biological process
Association: gene-biological process associations from curated gene annotations
Measurement: association by literature curation

Genes (11):
ADAM7 CFAP69 IRGC PGAM4 RNASE10 TAC1 TAC3 TAC4 TACR1 TACR2 TACR3

Gene list: positive regulation of cilium movement
Any process that increases the rate, frequency, or extent of cilium movement, the directed, self-propelled movement of a cilium. (Gene Ontology, GO_0003353)
Link: http://amigo.geneontology.org/amigo/term/GO:0003353
